# endocardial cushion development

Organism: Homo sapiens
Source: Harmonizome dataset GO Biological Process Annotations 2023
Set type: biological process
Association: gene-biological process associations from curated gene annotations
Measurement: association by literature curation

The progression of a cardiac cushion over time, from its initial formation to the mature structure. The endocardial cushion is a specialized region of mesenchymal cells that will give rise to the heart septa and valves. (Gene Ontology, GO_0003197)

Genes (24):
- MDM4 (MDM4 regulator of p53)
- ACVR1 (activin A receptor type 1)
- BMP2 (bone morphogenetic protein 2)
- CRELD1 (CRELD disulfide isomerase 1)
- NOS3 (nitric oxide synthase 3)
- FOXF1 (forkhead box F1)
- ADAMTS5 (ADAM metallopeptidase with thrombospondin type 1 motif 5)
- GATA4 (GATA binding protein 4)
- HEY1 (hes related family bHLH transcription factor with YRPW motif 1)
- APC (APC regulator of Wnt signaling pathway)
- ISL1 (ISL LIM homeobox 1)
- NOTCH1 (notch receptor 1)
- ACVRL1 (activin A receptor like type 1)
- SMAD2 (SMAD family member 2)
- TGFB2 (transforming growth factor beta 2)
- TBX20 (T-box transcription factor 20)
- TBX2 (T-box transcription factor 2)
- NOG (noggin)
- HEYL (hes related family bHLH transcription factor with YRPW motif like)
- BMPR2 (bone morphogenetic protein receptor type 2)
- BMP4 (bone morphogenetic protein 4)
- BMPR1A (bone morphogenetic protein receptor type 1A)
- ENG (endoglin)
- SOX9 (SRY-box transcription factor 9)

Link: http://amigo.geneontology.org/amigo/term/GO_0003197
